# CARBONIC ANHYDRASE VA DEFICIENCY, HYPERAMMONEMIA DUE TO

Organism: Rattus norvegicus
Source: Rat Genome Database disease ontology annotations
Evidence codes: ISO sequence orthology

Carbonic anhydrase VA deficiency (CA5AD) is an autosomal recessive inborn error of metabolism characterized clinically by acute onset of encephalopathy in infancy or early childhood. Biochemical evaluation shows multiple metabolic abnormalities, including metabolic acidosis and respiratory alkalosis. Other abnormalities include hypoglycemia, increased serum lactate and alanine, and evidence of impaired provision of bicarbonate to essential mitochondrial enzymes. Apart from episodic acute events in early childhood, the disorder shows a relatively benign course. Treatment with carglumic acid can result in neurologic improvement. CA5AD is caused by homozygous mutation in the CA5A gene on chromosome 16q24. (OMIM)

Genes annotated directly (2):
- Ca5a (carbonic anhydrase 5A): ISO from OMIM; ISO from ClinVar PMID:24530203
- Cps1 (carbamoyl-phosphate synthase 1): treatment, ISO PMID:29801986

Identifier: DOID:9002957
Synonyms: CA5AD; CA5A-RELATED CONDITION; CARBONIC ANHYDRASE VA DEFICIENCY; HYPERAMMONEMIC ENCEPHALOPATHY DUE TO CARBONIC ANHYDRASE VA DEFICIENCY
Parent terms: is a inherited metabolic disorder; is a Hyperammonemia
